Organism: Caenorhabditis elegans
Source: Alliance of Genome Resources disease annotations
Evidence codes: IEA electronic annotation

Associated genes (2):
- daf-4 (Cell surface receptor daf-4;Serine/threonine-protein kinase receptor;receptor protein serine/threonine kinase): marker via orthology, IEA based on TGFBR2 (Hsa)
- ensh-1 (Fibrinogen C-terminal domain-containing protein): marker via orthology, IEA based on Angpt2 (Rno)

Disease: vasculogenic impotence
An impotence that is characterized by an inability to achieve and maintain an erection due to defects in the arterial blood flow to the penis or a defect in venous occlusive function allowing blood drainage from the erectile tissue.
Identifier: DOID:4762
Synonyms: arteriogenic impotence; Penile Venous Leakage; venogenic impotence
Parent terms: is a impotence
